Organism: Gallus gallus
Source: Gene Ontology annotations
Aspect: biological process
Evidence codes: IBA biological aspect of ancestor; IEA electronic annotation; ISS sequence or structural similarity

Genes annotated directly (2):
- CTTN (cortactin): involved in, IBA; ISS
- DTNBP1 (dystrobrevin binding protein 1): involved in, ISS

Genes annotated directly: involved in, IBA (11):
- DBN1 (drebrin 1)
- NCKAP1 (NCK associated protein 1)
- SGK1 (serum/glucocorticoid regulated kinase 1)
- NCKAP1L (NCK associated protein 1 like)
- NGF (nerve growth factor)
- PACSIN1 (protein kinase C and casein kinase substrate in neurons 1)
- BDNF (brain derived neurotrophic factor)
- PPP1R12A (protein phosphatase 1 regulatory subunit 12A)
- LOC107056280 (drebrin-like)
- PPP1R12B (protein phosphatase 1 regulatory subunit 12B)
- GAS7 (growth arrest specific 7)

Genes annotated directly: involved in, IEA (17):
- A0A8V0ZBY8
- ALS2 (alsin Rho guanine nucleotide exchange factor ALS2)
- ATP9A (ATPase phospholipid transporting 9A (putative))
- BAIAP2 (BAI1 associated protein 2)
- BMP7 (bone morphogenetic protein 7)
- DAB2IP (DAB2 interacting protein)
- GPM6A (glycoprotein M6A)
- KIF20B (kinesin family member 20B)
- LRP2 (LDL receptor related protein 2)
- LRRK2 (leucine rich repeat kinase 2)
- MAP1S (microtubule associated protein 1S)
- NYAP2 (neuronal tyrosine-phosphorylated phosphoinositide-3-kinase adaptor 2)
- PRICKLE1 (prickle planar cell polarity protein 1)
- RAC1 (ras-related C3 botulinum toxin substrate 1 (rho family, small GTP binding protein Rac1))
- SRGAP2 (SLIT-ROBO Rho GTPase activating protein 2)
- TRIO (trio Rho guanine nucleotide exchange factor)
- VPS54 (VPS54 subunit of GARP complex)

Genes annotated directly: involved in, IBA; IEA (5):
ANKRD27, CNTNAP1, DBNL, MYO16, SHTN1

Further genes annotated to more specific terms (204):
A0A8V0X3V8, A0A8V0YGL6, A0A8V0Z6U3, A0A8V0ZAN4, ABITRAM, ACTB, ACTG1, ACTG1L, ADAM17, AFG3L2, ALCAM, ANK3, APLP2, APP, B4GALT5, B4GALT6, BLOC1S6, BOC, BSG, BTBD3, C9orf72, CCK, CDC42, CDH2, CDK5R1,
CDK5R2, CELSR2, CHN1, CNTN1, CNTN2, CNTN4, CNTN6, COBL, CPNE1, CSF1R, CTNNA2, CTNNB1, CYFIP1, CYFIP2, DAG1, DCLK1, DOCK7, DRAXIN, DSCAM, DSCAML1, ECE1, EDN2, EDN3, EFNA2, EFNA5,
EFNB1, EN2, ENAH, EPHA10, EPHA2, EPHA3, EPHA4, EPHA5, EPHA6, EPHA7, EPHA8, EPHB1, EPHB2, EPHB3, EPHB6, FARP1, FLRT1, FLRT3, FOXB1, FOXP1, FZD3, GAP43, GATA3, GDNF, HMCN1,
HOMER3, IMPACT, ISL1, ISL2, KALRN, KIF1BP, L1CAM, LAMA1, LAMA2, LAMA3, LAMA4, LAMA5, LAMB1, LAMB2, LAMB4, LAMC1, LAMC2, LAMC3, LGI1, LHX1, LHX9, LLPH, LOC100858919, LOC101748153, LOC101750972,
LOC107049953, LOC107054133, LOC121106448, LOC421195, MAP1A, MAP1B, MAP2, MAP6, MDGA1, MYCBP2, MYO10L, NELL2, NEO1, NEXN, NFASC, NFIB, NOTCH1, NPR2, NPTN, NPTX1, NRCAM, NRN1, NRN1L, NRP1, NRP2,
NTN1, NTN3, NTN4, NTN4L, NTRK1, NTRK2, OTX2, P09652, PALLD, PHACTR1, PLPPR4, PLXNA1, PLXNA4, PPP1R8, PRTG, PTK7, PTPRO, Q90610, RAB10, RAB3A, RAB8A, RELN, RIC1, RNF165, ROBO1,
ROBO3, ROBO4, RYK, S100B, SDC2, SEMA3A, SEMA3B, SEMA3C, SEMA3D, SEMA3DL, SEMA3E, SEMA3F, SEMA3G, SEMA4B, SEMA4D, SEMA4G, SEMA5A, SEMA5B, SEMA6A, SEMA6B, SEMA6C, SEMA6D, SEMA7A, SHH, SLIT1,
SLIT2, SLIT3, SLITRK1, SLITRK4, SLITRK5, SLITRK6, SMO, SPAST, SPG11, SSNA1L, STK11, TENM1, TENM2, TMEM106B, TNN, TP53TG5, TUBB3, ULK1, ULK2, UNC5A, UNC5B, UNC5C, UNC5D, USP33, VANGL2,
VASP, WIPF3, ZDHHC17, ZNF365

GO term: neuron projection morphogenesis
The process in which the anatomical structures of a neuron projection are generated and organized. A neuron projection is any process extending from a neural cell, such as axons or dendrites.
Identifier: GO:0048812
Parent terms: is a plasma membrane bounded cell projection morphogenesis; part of neuron projection development
Child terms with annotated genes: axonogenesis (184); dendrite morphogenesis (16); dendritic spine morphogenesis (6); neuron projection guidance (136); neuron projection arborization (4); neuron projection extension (31)
